# GO0000266 mitochondrial fission

Organism: Mus musculus
Source: miEAA, miRWalk GO mature

microRNAs (10):
- mmu-miR-301b-3p
- mmu-miR-155-5p
- mmu-miR-136-5p
- mmu-miR-34b-5p
- mmu-miR-362-5p
- mmu-miR-26a-5p
- mmu-miR-149-5p
- mmu-miR-15a-5p
- mmu-miR-17-5p
- mmu-miR-451a
